Transcription factor: ABF1 (DNA-binding protein ABF1)
Organism: Saccharomyces cerevisiae
Source: TFLink, small- and large-scale evidence

Targets (1438):
AAD15 AAD16 AAD3 AAD6 AAP1 AAT2 ABF1 ABM1 ACF2 ACO1 ACO2 ACP1 ACS1 ACS2 ACT1 ADE1 ADE16 ADE17 ADE3 ADE5 ADE8 ADH1 ADH2 ADH3 ADH4
ADH5 ADO1 ADY2 AEP1 AGA1 AGA2 AGX1 AHA1 AHC2 AHP1 AIF1 AIM10 AIM17 AIM19 AIM2 AIM22 AIM24 AIM34 AIM36 AIM45 AIM46 AIP1 ALD2 ALD3 ALD4
ALD5 ALF1 ALG1 ALK2 ALP1 ALR1 ALT1 AME1 AMN1 AMS1 ANP1 ANS1 ANT1 APC11 APC4 APE3 API2 APL2 APN1 APS2 ARB1 ARC1 ARC18 ARG1 ARG7
ARL1 ARN2 ARO1 ARO10 ARO2 ARO3 ARO9 ARP2 ARP5 ARP9 ASE1 ASN1 ASP1 ASP3-2 ASP3-3 AST1 AST2 ATG31 ATG33 ATG8 ATG9 ATO3 ATP12 ATP18 ATP2
ATP23 ATP3 ATP5 ATP7 ATP8 ATS1 ATX1 AUA1 AUR1 AUS1 AVT2 AVT6 AVT7 BAP3 BAR1 BAS1 BAT1 BAT2 BCD1 BCP1 BCY1 BDF1 BDF2 BDH1 BDH2
BEM1 BEM2 BET1 BET2 BET3 BET5 BFA1 BGL2 BIG1 BIK1 BIO4 BIR1 BIT61 BLS1 BMH1 BMS1 BMT2 BNA2 BNA3 BNA4 BNA5 BNI4 BOP2 BPH1 BRR6
BRX1 BSC1 BSD2 BTN2 BTT1 BUD21 BUD27 BUL1 BYE1 CAB4 CAD1 CAF130 CAM1 CAP1 CAR1 CAR2 CBF2 CBR1 CCC1 CCP1 CCT3 CCT4 CCT6 CCT7 CCT8
CCW14 CCW22 CCZ1 CDA1 CDC10 CDC14 CDC19 CDC20 CDC24 CDC28 CDC37 CDC42 CDC48 CDC5 CDC60 CDC7 CDS1 CET1 CFD1 CFT1 CGI121 CHA1 CHA4 CHO1 CHO2
CHS5 CHS7 CIC1 CIK1 CIS3 CIT3 CKS1 CLB2 CLB5 CLC1 CLF1 CMC1 CMD1 CMR1 CMS1 CNB1 CNN1 CNS1 COA1 COA3 COA4 COG5 COP1 COQ1 COQ4
COQ8 COR1 COS1 COS10 COS4 COS5 COS6 COX13 COX15 COX17 COX23 COX6 COY1 CPR1 CPR2 CPR5 CPR7 CRG1 CSG2 CSH1 CSI1 CSR1 CST6 CTA1 CTF18
CTF19 CTK2 CTM1 CTS1 CWC15 CWC2 CWC25 CWP1 CWP2 CYC1 CYS3 DAL2 DAL4 DAL5 DAL81 DAN1 DAS1 DBP2 DBP6 DBP8 DBP9 DCC1 DCG1 DCN1 DCP2
DCW1 DDR2 DDR48 DED1 DEF1 DFG10 DFM1 DFR1 DHH1 DHR2 DIA1 DIA3 DIB1 DIE2 DIT1 DIT2 DJP1 DMA1 DMA2 DNF1 DNL4 DOG1 DOG2 DOM34 DOT5
DOT6 DPB4 DPP1 DPS1 DSE2 DSL1 DSN1 DSS4 DUG1 DUT1 EAF6 EAR1 EBP2 ECL1 ECM13 ECM15 ECM2 ECM22 ECM25 ECM33 ECM9 ECO1 EDC1 EDC2 EFB1
EFM2 EFT1 EGD1 ELF1 ELO1 ELO3 ELP4 EMC3 EMP47 EMW1 ENA1 ENA2 ENO2 ENP1 ENP2 ENV7 EPT1 ERC1 ERD2 ERG12 ERG26 ERG27 ERG28 ERG3 ERG4
ERO1 ERP2 ERT1 ERV15 ERV25 ERV46 ESC8 ESF1 ESL2 ESS1 EST3 EXO5 FAD1 FAS1 FBA1 FCF1 FCF2 FCY2 FCY22 FES1 FHL1 FIG2 FIN1 FIP1 FKH2
FLC2 FLC3 FLR1 FMC1 FMP16 FMP32 FMP33 FMP40 FMP41 FMP45 FMP46 FMS1 FOX2 FPR2 FRE6 FRE7 FRS1 FSH1 FUI1 FUN14 FUR1 FUR4 FUS1 FUS3 FYV5
FZF1 GAL10 GAL2 GAL80 GAL83 GAP1 GAS1 GAS2 GAS5 GAT3 GBP2 GCD6 GCN1 GCN2 GCN20 GCN5 GCV3 GDB1 GEF1 GEP3 GEP4 GET2 GFA1 GGA2 GGC1
GIC2 GIM3 GIS1 GIS2 GIS4 GLC8 GLE2 GLK1 GLN1 GLN4 GLO1 GLR1 GLT1 GMH1 GND2 GON7 GPD1 GPG1 GPM2 GPN2 GPP1 GPR1 GPX1 GPX2 GRE2
GRE3 GRH1 GRS1 GRX2 GRX3 GRX5 GRX6 GRX7 GSC2 GSP1 GSY2 GTS1 GTT1 GTT2 GTT3 GUA1 GUK1 GUP1 GUT2 GVP36 HAP1 HBS1 HCR1 HCS1 HDA2
HEK2 HEL2 HEM2 HFI1 HIS4 HIS5 HIS6 HIS7 HMF1 HMO1 HMS2 HMT1 HNM1 HNT1 HOC1 HOF1 HOM2 HOM3 HOP1 HOS2 HOT13 HPA3 HPC2 HRB1 HSC82
HSP10 HSP104 HSP12 HSP150 HSP26 HSP30 HSP33 HSP42 HSP60 HSP78 HSP82 HST1 HSV2 HTB1 HTS1 HUA1 HXK1 HXK2 HXT10 HXT15 HXT3 HXT4 HXT5 HYP2 IBD2
ICY1 IDH1 IDP2 IES4 IES6 IFA38 IFH1 IGD1 IKI3 ILM1 ILV5 ILV6 IMA2 IMA3 IMA5 IMD1 IMD2 IME4 IMG1 IML1 IMP3 INM1 INO1 INO4 INP2
IOC2 IPI3 IPL1 IPP1 IPT1 IQG1 IRC18 IRC19 IRC21 IRC24 IRC25 IRC7 IRR1 ISU2 IZH3 JEN1 JHD1 JID1 JJJ1 JLP1 KAE1 KAP120 KAP95 KAR2 KDX1
KEL2 KES1 KIN2 KIN28 KKQ8 KRE1 KRE9 KTR4 KTR7 LAC1 LAG2 LAS21 LAT1 LCB1 LCL3 LDB16 LDB19 LDB7 LEE1 LEU1 LEU4 LEU5 LIA1 LIF1 LOT5
LOT6 LPD1 LRP1 LSB6 LSM2 LSM7 LSP1 LTV1 LYS1 LYS4 MAD2 MAD3 MAE1 MAK16 MAK5 MAL12 MAL32 MAM33 MAP2 MAS1 MBF1 MBP1 MCH1 MCH2 MCH4
MCK1 MCM16 MCM2 MCM4 MCM6 MCR1 MDH1 MDH2 MDL2 MDM20 MDM34 MDM35 MDY2 MED2 MED7 MED8 MEP1 MES1 MET1 MET13 MET18 MET3 MET5 MET6 MFA1
MFA2 MGA1 MGE1 MGT1 MHR1 MHT1 MIA40 MIC10 MIC12 MIC19 MIC26 MID2 MIM1 MIP6 MIR1 MIX17 MIX23 MKS1 MKT1 MLC1 MLS1 MMF1 MMM1 MMS4 MND2
MNN10 MNN11 MNN5 MNN9 MOB1 MOB2 MOH1 MPC2 MPC3 MPH1 MPP10 MPS2 MRF1 MRL1 MRP1 MRP20 MRP21 MRP4 MRP49 MRP7 MRP8 MRPL16 MRPL23 MRPL24 MRPL27
MRPL28 MRPL32 MRPL35 MRPL37 MRPL38 MRPL39 MRPL8 MRPL9 MRPS12 MRPS16 MRPS18 MRPS9 MRS4 MSA2 MSB2 MSC1 MSE1 MSF1 MSH4 MSK1 MSN1 MSP1 MSS116 MSS4 MST27
MST28 MTC1 MTC3 MTF1 MTF2 MTM1 MTQ1 MTW1 MUM2 MUP1 MUP3 MVB12 NAB2 NAG1 NAS6 NAT4 NCE103 NCL1 NCP1 NCS2 NDC80 NDE2 NDJ1 NEO1 NFS1
NFU1 NGL2 NGL3 NGR1 NHP2 NHP6A NHX1 NIF3 NIP7 NIT3 NKP1 NMD2 NMT1 NNK1 NOB1 NOC2 NOC4 NOG2 NOP1 NOP12 NOP14 NOP15 NOP2 NOP4 NOP53
NOP56 NOP58 NOP9 NPL3 NPL4 NPR1 NQM1 NRG1 NRP1 NSE4 NSL1 NTA1 NTF2 NTH1 NUG1 NUP133 NUP157 NUP170 NUP42 NUP53 NUP57 NUP84 NUP85 NUR1 NUS1
OAF3 OCA5 OLI1 OM45 OMA1 OPT1 OPY1 ORC2 ORC6 ORM1 ORM2 OSM1 OST1 OST3 OST5 OXA1 OYE2 PAI3 PAM1 PAM16 PAM17 PAM18 PAN6 PAU1 PAU14
PAU17 PAU19 PAU3 PBP2 PCA1 PCL7 PDA1 PDC1 PDC5 PDR1 PDR10 PDR16 PDR17 PDX3 PEP1 PES4 PET112 PET123 PET191 PET20 PET9 PEX10 PEX3 PFK1 PFK2
PFK26 PGA2 PGM2 PGS1 PHB2 PHM8 PHO11 PHO12 PHO2 PHO3 PHO8 PIB1 PIG2 PIK1 PIP2 PIR3 PLB1 PLN1 PMA2 PMI40 PML39 PMP2 PMT2 PNO1 POL3
POL32 POM152 POM33 POP6 POP8 POR1 PPE1 PPG1 PPH22 PPH3 PPM2 PPN1 PRC1 PRD1 PRE10 PRE3 PRE7 PRM10 PRM2 PRM4 PRM5 PRM7 PRM8 PRO2 PRO3
PRP21 PRP3 PRP39 PRP4 PRP6 PRP8 PRY1 PSA1 PSK1 PSP1 PSR1 PSY4 PTA1 PTC1 PTC4 PTR3 PUB1 PUF3 PUN1 PUP1 PUP2 PUS1 PUT1 PUT3 PUT4
PXR1 PZF1 QCR10 QCR6 QCR8 QCR9 QDR1 QNS1 QRI5 RAD14 RAD2 RAD23 RAD34 RAD59 RAM2 RBG1 RBG2 RBS1 RCF2 RCL1 RCN1 RDS1 REC104 REE1 REF2
REI1 RER1 RER2 RET1 REX4 RFA2 RFS1 RGA2 RGD2 RGT2 RIB1 RIB3 RIB5 RIM101 RIM15 RIP1 RIX1 RIX7 RKM3 RLF2 RLP7 RMD5 RMD9 RNA1 RNA14
RNH201 RNH70 RNP1 RNQ1 RNR2 ROG1 ROG3 ROM2 ROT1 ROX1 RPA12 RPA14 RPB2 RPB7 RPB8 RPC19 RPC25 RPC40 RPE1 RPF2 RPI1 RPL16A RPL18B RPL19B RPL20B
RPL21A RPL22B RPL27A RPL2A RPL2B RPL3 RPL30 RPL32 RPL36B RPL4A RPL4B RPL5 RPL6A RPL7A RPL7B RPL8A RPL8B RPN1 RPN10 RPN4 RPN5 RPN8 RPO21 RPO26 RPO31
RPP0 RPP1A RPS14B RPS21A RPS21B RPS22B RPS23A RPS23B RPS26B RPS27B RPS28A RPS28B RPS29B RPS6A RPS8A RPS8B RPT4 RPT5 RRG9 RRP1 RRP12 RRP3 RRP45 RRP7 RRP8
RRP9 RRT2 RRT6 RSC1 RSC2 RSF2 RSM19 RSM27 RTC1 RTC3 RTF1 RTG3 RTN1 RTT103 RXT2 RXT3 SAC3 SAE3 SAM2 SAM3 SAM37 SAP155 SAP4 SAR1 SAS5
SAW1 SBP1 SCC2 SCD6 SCM4 SCS22 SCT1 SCW4 SDC1 SDC25 SDH4 SDH7 SDS24 SEC11 SEC14 SEC16 SEC18 SEC21 SEC53 SEC72 SEC8 SEO1 SER2 SET1 SET3
SFC1 SFG1 SFH5 SFT1 SGF73 SGT1 SGT2 SHC1 SHE10 SHE3 SHG1 SHH3 SHM1 SHM2 SHP1 SHQ1 SHU2 SIF2 SIN3 SIP1 SIP18 SIS1 SIZ1 SKI2 SKI6
SKI8 SKY1 SLA1 SLA2 SLD2 SLM4 SLN1 SLT2 SMD1 SMD2 SMF2 SMI1 SMK1 SMX2 SNA2 SND1 SNF7 SNG1 SNO3 SNQ2 SNX3 SNZ3 SOD1 SOF1 SOR2
SPB1 SPE2 SPI1 SPO75 SPP2 SPP41 SPR3 SPS1 SPS4 SPT15 SPT8 SRB6 SRL1 SRL2 SRN2 SRO9 SRP1 SRV2 SRX1 SRY1 SSA1 SSA4 SSB1 SSB2 SSC1
SSE1 SSE2 SSF2 SSH1 SSL2 SSO1 SST2 SSU1 SSU72 SSZ1 STE12 STE14 STE2 STE20 STE23 STE3 STE7 STF2 STI1 STL1 STP1 STP3 STP4 STR2 SUB1
SUC2 SUI1 SUL1 SUP35 SUP45 SUR2 SWC5 SWF1 SWI3 SWI5 SWS2 SYF2 SYO1 TAF11 TAF14 TAF4 TAF8 TAF9 TAH11 TAO3 TAT1 TCA17 TCP1 TDA4 TDA6
TDA9 TDH1 TDH2 TDH3 TEN1 TEX1 TFA1 TFB1 TFB3 TFG1 TFS1 TGL1 THI12 THI13 THI4 THI5 THI6 THI7 THI74 THP1 THP3 THR1 THR4 TIF1 TIF11
TIF4631 TIF6 TIM13 TIM18 TIM23 TIM54 TIP1 TIP20 TIR1 TIR2 TIR3 TMA16 TMA20 TMA23 TMA64 TMN2 TMS1 TNA1 TOA1 TOM1 TOM20 TOM40 TOM6 TOM7 TOM70
TOR2 TOS1 TOS4 TPM2 TPN1 TPO5 TRE1 TRM112 TRM13 TRM2 TRM7 TRM82 TRP3 TRP4 TRS20 TSR1 TUB2 TUL1 TUM1 TVP15 TVP38 TY1A-DR6 TY1A-GR3 TY1A-ML1 TY1A-OR
TY1B-A TY1B-BR TY1B-DR3 TY1B-DR6 TY1B-ER1 TY1B-GR2 TY1B-GR3 TY1B-JR1 TY1B-JR2 TY1B-LR1 TY1B-MR1 TY1B-MR2 TY1B-OL TY1B-OR TY1B-PL TY2A-OR2 TY2B-DR1 TY2B-GR2 TY2B-OR1 TY2B-OR2 TY3A-G TY3B-G TYR1 TYS1 UBA2
UBA4 UBP1 UBP5 UBP6 UBR2 UBX2 UBX5 UBX6 UBX7 UFD2 UGA1 UGA3 UGP1 UIP3 ULI1 ULP1 ULP2 UME6 UPS3 URA4 URA7 URB1 URC2 URH1 UTP13
UTP15 UTP20 UTP25 UTP5 UTP8 UTP9 UTR1 VAB2 VAC7 VBA2 VBA4 VEL1 VHR1 VHS2 VHT1 VID22 VID27 VMA13 VMA16 VMA2 VMA4 VNX1 VOA1 VPS15 VPS25
VPS33 VPS54 VPS60 VRG4 VTH1 VTH2 VTI1 WSC2 WSC4 WTM1 WWM1 YAP1 YAP1801 YAT1 YBP1 YBT1 YCH1 YDC1 YDJ1 YEF3 YEH1 YEN1 YET3 YFT2 YHC1
YHC3 YHI9 YIM1 YIP1 YIP3 YIP5 YJU3 YKE4 YKT6 YLF2 YMC2 YND1 YNG2 YOP1 YPQ1 YPS6 YPT1 YPT10 YPT35 YPT52 YRA2 YRB1 YRF1-6 YRO2 YSC84
YSP2 YSR3 YSY6 YTA12 YTA7 ZAP1 ZDS1 ZDS2 ZPR1 ZRC1 ZRG8 ZTA1 ZWF1
